Organism: Homo sapiens
Source: Harmonizome dataset GeneRIF Biological Term Annotations
Set type: biological term
Association: gene-biological term associations from literature-supported statements describing functions of genes
Measurement: association by literature curation

Genes (25):
- ALDH3A1 (aldehyde dehydrogenase 3 family member A1)
- TP53 (tumor protein p53)
- CX3CR1 (C-X3-C motif chemokine receptor 1)
- NQO1 (NAD(P)H quinone dehydrogenase 1)
- PGR (progesterone receptor)
- GSTM1 (glutathione S-transferase mu 1)
- ADAMTS13 (ADAM metallopeptidase with thrombospondin type 1 motif 13)
- TFPI (tissue factor pathway inhibitor)
- CX3CL1 (C-X3-C motif chemokine ligand 1)
- PTCH1 (patched 1)
- VWF (von Willebrand factor)
- CTNNB1 (catenin beta 1)
- SHBG (sex hormone binding globulin)
- BRCA2 (BRCA2 DNA repair associated)
- MTHFR (methylenetetrahydrofolate reductase)
- F5 (coagulation factor V)
- ESR1 (estrogen receptor 1)
- PGRMC1 (progesterone receptor membrane component 1)
- IL10 (interleukin 10)
- GSTT1 (glutathione S-transferase theta 1)
- PTGS2 (prostaglandin-endoperoxide synthase 2)
- BRCA1 (BRCA1 DNA repair associated)
- INSL3 (insulin like 3)
- PROS1 (protein S)
- CCND1 (cyclin D1)

Set: contraceptives
